fatty-acyl-CoA binding
Danio rerio, Gene Ontology annotations

Binding to a fatty-acyl-CoA, any derivative of coenzyme A in which the sulfhydryl group is in thiolester linkage with a fatty acyl group.

Identifier: GO:0000062
Synonyms: fatty-acyl-coenzyme A binding
Parent terms: is a acyl-CoA binding; is a fatty acid derivative binding
Aspect: molecular function
Evidence codes: IBA biological aspect of ancestor; IEA electronic annotation; IMP mutant phenotype

Genes annotated directly (6):
- acbd3 (acyl-Coenzyme A binding domain containing 3): enables, IEA
- acbd5a (acyl-CoA binding domain containing 5a): enables, IEA; IBA
- acbd5b (acyl-CoA binding domain containing 5b): enables, IEA; IBA
- acbd6 (acyl-CoA binding domain containing 6): enables, IMP PMID:37951597; IEA; IBA
- eci2 (enoyl-CoA delta isomerase 2): enables, IEA
- soat1 (sterol O-acyltransferase 1): enables, IBA
